Organism: Homo sapiens
Source: miEAA, miRBase Family precursor

microRNAs (2):
hsa-mir-190a, hsa-mir-190b

microRNA set: mir-190
